Organism: Homo sapiens
Source: Enrichr library Virus-Host PPI P-HIPSTer 2020
Set type: human proteins that interact, or are predicted to interact, with a virus or viral protein
Resource: http://phipster.org/

Genes (15):
- SFN (stratifin)
- FN1 (fibronectin 1)
- YWHAZ (tyrosine 3-monooxygenase/tryptophan 5-monooxygenase activation protein zeta)
- SRC (SRC proto-oncogene, non-receptor tyrosine kinase)
- YWHAE (tyrosine 3-monooxygenase/tryptophan 5-monooxygenase activation protein epsilon)
- NPM1 (nucleophosmin 1)
- YWHAQ (tyrosine 3-monooxygenase/tryptophan 5-monooxygenase activation protein theta)
- AP2A1 (adaptor related protein complex 2 subunit alpha 1)
- YWHAH (tyrosine 3-monooxygenase/tryptophan 5-monooxygenase activation protein eta)
- GRB2 (growth factor receptor bound protein 2)
- BRCA1 (BRCA1 DNA repair associated)
- YWHAB (tyrosine 3-monooxygenase/tryptophan 5-monooxygenase activation protein beta)
- YWHAG (tyrosine 3-monooxygenase/tryptophan 5-monooxygenase activation protein gamma)
- STAT1 (signal transducer and activator of transcription 1)
- STAT3 (signal transducer and activator of transcription 3)

Gene list: Human bocavirus WLL-3 VP2 (gene: VP2)
